Relations of Homo sapiens SLC43A1 in curated interaction databases, through Pathway Commons

SLC43A1 interacts with BACH2 (IntAct/BioGRID) [PMID 32296183]; CD81 (IntAct) [PMID 32900848]; CFTR (IntAct) [PMID 36012204]; HNF4A (BIND) [PMID 14988562]; KCNE3 (BioGRID) [PMID 33961781]; KCNK3 (IntAct) [PMID 36012204]; KRAS (BioGRID) [PMID 30639242]; LMBR1L (BioGRID) [PMID 31073040]; MAX (BIND) [PMID 12808131]; MYC (BIND) [PMID 12808131]; OR10H2 (BioGRID) [PMID 33961781]; SLC17A2 (IntAct/BioGRID) [PMID 28514442, 33961781]; SLC22A4 (BioGRID) [PMID 33961781]; TAF1 (BIND) [PMID 12808131]; YIPF3 (IntAct/BioGRID) [PMID 28514442, 33961781]; ZACN (IntAct/BioGRID) [PMID 26186194, 28514442, 33961781].